IL-9 Signaling Pathway
Mus musculus, miEAA, miRPathDB WikiPathways mature

microRNAs (7):
mmu-miR-125a-5p mmu-miR-125b-5p mmu-miR-135a-2-3p mmu-miR-155-5p mmu-miR-23a-3p mmu-miR-29b-1-5p mmu-miR-483-5p
